Organism: Homo sapiens
Source: Harmonizome dataset GeneRIF Biological Term Annotations
Set type: biological term
Association: gene-biological term associations from literature-supported statements describing functions of genes
Measurement: association by literature curation

Genes (23):
HMOX1, ICAM1, NPPB, TNNT2, ADM, LEP, HAVCR1, NOS3, ABHD5, IL18, B2M, ADIPOQ, CST3, GSK3B, IL10, TNNI3, LCN2, CYBA, PTGER2, ACE2, CORIN, NPPA, IL6

Gene set: decompensated
